microRNA set: GAB3
Species: Homo sapiens
Database: miEAA, miRTarBase mature

microRNAs (2):
- hsa-miR-124-3p
- hsa-miR-335-5p
